PD181657
Homo sapiens, Probes & Drugs

Targets (5):
- CA1 (carbonic anhydrase 1): biochemical pActivity 7.21
- CA2 (carbonic anhydrase 2): biochemical pActivity 7.24
- CA5A (carbonic anhydrase 5A): biochemical pActivity 8.09
- CA5B (carbonic anhydrase 5B): biochemical pActivity 8.09
- CA7 (carbonic anhydrase 7): biochemical pActivity 8.16
